Organism: Macaca mulatta
Source: Gene Ontology annotations
Aspect: biological process
Evidence codes: IEA electronic annotation

Genes annotated directly (2):
- APOE (apolipoprotein E): involved in, IEA
- PCSK9 (proprotein convertase subtilisin/kexin type 9): involved in, IEA

GO term: positive regulation of low-density lipoprotein particle receptor catabolic process
Any process that activates or increases the frequency, rate or extent of the chemical reactions and pathways resulting in the breakdown of low-density lipoprotein particle receptors.
Identifier: GO:0032805
Synonyms: positive regulation of low-density lipoprotein receptor breakdown; positive regulation of low-density lipoprotein receptor catabolic process; positive regulation of low-density lipoprotein receptor catabolism; positive regulation of low-density lipoprotein receptor degradation; up regulation of low-density lipoprotein receptor catabolic process; up-regulation of low-density lipoprotein receptor catabolic process
Parent terms: is a regulation of low-density lipoprotein particle receptor catabolic process; is a positive regulation of protein catabolic process; is a positive regulation of receptor catabolic process
Regulates: positively regulates low-density lipoprotein particle receptor catabolic process
